Set: MP_ABNORMAL_HAIR_CELL_MECHANOELECTRIC_TRANSDUCTION
Species: Mus musculus
Database: MSigDB 2026.2.Mm, Mammalian Phenotype Ontology
Description: anomalous conversion of mechanical energy into electric(al) energy by sensory cells, such as auditory and vestibular hair cells, required for auditory sensation
Exact source: MP:0004431

Members (14):
- Tecta (tectorin alpha)
- Pdzd7 (PDZ domain containing 7)
- Adgrv1 (adhesion G protein-coupled receptor V1)
- Ush1g (USH1 protein network component sans)
- Cib2 (calcium and integrin binding family member 2)
- Cdh23 (cadherin related 23 (otocadherin))
- Atp2b2 (ATPase, Ca++ transporting, plasma membrane 2)
- Tmc1 (transmembrane channel-like gene family 1)
- Pcdh15 (protocadherin 15)
- Clrn2 (clarin 2)
- Pls1 (plastin 1 (I-isoform))
- Ush1c (USH1 protein network component harmonin)
- Baiap2l2 (BAI1-associated protein 2-like 2)
- Ptprq (protein tyrosine phosphatase receptor type Q)
